Gene list: PSH1
Organism: Saccharomyces cerevisiae
Source: YeastEnrichr library PPI Hubs BioGRID 2018
Set type: interaction partners of the named gene

Genes (85):
ALS2CR12, AME1, ASF1A, ASF1B, BEND7, CCDC106, CCDC33, CDC34, CHL4, CKA1, CKA2, CKB1, CKB2, CLB5, CLB6, COIL, CSE4, CTF19, CTF3, DAL80, DHH1, DPPA4, DSN1, EDE1, GAC1,
GIS2, GKAP1, HHF1, HHF2, HHT1, HHT2, HSM3, HTA1, HTA2, HTB1, HTB2, HTZ1, IML3, KIN1, KIN2, KIN3, KNS1, LSB5, MAM33, MCK1, MCM16, MCM21, MCM22, MCO14, MIF2,
MTW1, NFYA, NKP1, NKP2, NNF1, NOB1, NOP58, NSL1, OKP1, PAT1, POB3, PSH1, PUF3, PUP3, RABGEF1, RAT1, RPA190, RPN10, SHM2, SLA1, SPT10, SPT16, SSB2, SYP1, THAP1,
UBC8, UBE2D1, UBE2H, YMR1, ZBTB26, ZFP64, ZKSCAN4, ZNF250, ZNF408, ZNF473
